Organism: Homo sapiens
Source: miEAA, miRPathDB KEGG mature

microRNAs (8):
hsa-miR-376c-3p, hsa-miR-409-3p, hsa-miR-4436b-5p, hsa-miR-4645-3p, hsa-miR-6509-3p, hsa-miR-6764-3p, hsa-miR-6821-5p, hsa-miR-6824-3p

microRNA set: Starch and sucrose metabolism
